Organism: Saccharomyces cerevisiae S288C
Source: Saccharomyces Genome Database phenotype annotations

Genes whose perturbation gives this phenotype (71):
- MAS1 (mitochondrial processing peptidase): null, heterozygous diploid, systematic mutation set PMID:14718172
- RGP1 (Rgp1p): null, heterozygous diploid, systematic mutation set PMID:14718172
- CTA1 (catalase A): null, heterozygous diploid, systematic mutation set PMID:14718172
- NOB1 (rRNA-binding endoribonuclease): null, heterozygous diploid, systematic mutation set PMID:14718172
- OAZ1 (Oaz1p): null, heterozygous diploid, systematic mutation set PMID:14718172
- PDR5 (ATP-binding cassette multidrug transporter PDR5): null, heterozygous diploid, systematic mutation set PMID:14718172
- REF2 (RNA-processing protein REF2): null, heterozygous diploid, systematic mutation set PMID:14718172
- RSC1 (RSC subunit protein RSC1): null, heterozygous diploid, systematic mutation set PMID:14718172
- BMH2 (14-3-3 family protein BMH2): null, heterozygous diploid, systematic mutation set PMID:14718172
- GPH1 (glycogen phosphorylase): null, heterozygous diploid, systematic mutation set PMID:14718172
- OPI8 (Dubious open reading frame; unlikely to encode a functional protein, based on available experimental and comparative sequence data; partially overlaps verified gene DID2/YKR035W-A): null, heterozygous diploid, systematic mutation set PMID:14718172
- YOS9 (Yos9p): null, heterozygous diploid, systematic mutation set PMID:14718172
- HAP5 (Hap5p): null, heterozygous diploid, systematic mutation set PMID:14718172
- MET32 (Met32p): null, heterozygous diploid, systematic mutation set PMID:14718172
- RNY1 (ribonuclease T2): null, heterozygous diploid, systematic mutation set PMID:14718172
- MET12 (methylenetetrahydrofolate reductase (NAD(P)H) MET12): null, heterozygous diploid, systematic mutation set PMID:14718172
- NUP42 (FG-nucleoporin NUP42): null, heterozygous diploid, systematic mutation set PMID:14718172
- YOR015W (uncharacterized protein): null, heterozygous diploid, systematic mutation set PMID:14718172
- AHC1 (Ahc1p): null, heterozygous diploid, systematic mutation set PMID:14718172
- MEU1 (S-methyl-5-thioadenosine phosphorylase): null, heterozygous diploid, systematic mutation set PMID:14718172
- MEI5 (Mei5p): null, heterozygous diploid, systematic mutation set PMID:14718172
- MIH1 (putative tyrosine protein phosphatase MIH1): null, heterozygous diploid, systematic mutation set PMID:14718172
- YGR073C: null, heterozygous diploid, systematic mutation set PMID:14718172
- AFG1 (Afg1p): null, heterozygous diploid, systematic mutation set PMID:14718172
- MAK11 (Mak11p): null, heterozygous diploid, systematic mutation set PMID:14718172
- YMR153C-A: null, heterozygous diploid, systematic mutation set PMID:14718172
- SKA1 (Ska1p): null, heterozygous diploid, systematic mutation set PMID:14718172
- MIC60 (Mic60p): null, heterozygous diploid, systematic mutation set PMID:14718172
- ZDS1 (Zds1p): null, heterozygous diploid, systematic mutation set PMID:14718172
- SWI6 (transcriptional regulator SWI6): null, heterozygous diploid, systematic mutation set PMID:14718172
- AFI1 (Afi1p): null, heterozygous diploid, systematic mutation set PMID:14718172
- APC2 (anaphase promoting complex subunit 2): null, heterozygous diploid, systematic mutation set PMID:14718172
- YCK2 (serine/threonine protein kinase YCK2): null, heterozygous diploid, systematic mutation set PMID:14718172
- SAM35 (SAM complex subunit SAM35): null, heterozygous diploid, systematic mutation set PMID:14718172
- RSO55 (Rso55p): null, heterozygous diploid, systematic mutation set PMID:14718172
- YDR248C (gluconokinase): null, heterozygous diploid, systematic mutation set PMID:14718172
- GIR2 (Gir2p): null, heterozygous diploid, systematic mutation set PMID:14718172
- RMI1 (Rmi1p): null, heterozygous diploid, systematic mutation set PMID:14718172
- SER2 (phosphoserine phosphatase): null, heterozygous diploid, systematic mutation set PMID:14718172
- DPL1 (sphinganine-1-phosphate aldolase DPL1): null, heterozygous diploid, systematic mutation set PMID:14718172
- YML012C-A: null, heterozygous diploid, systematic mutation set PMID:14718172
- POS5 (NADH kinase): null, heterozygous diploid, systematic mutation set PMID:14718172
- HEL2 (E3 ubiquitin-protein ligase HEL2): null, heterozygous diploid, systematic mutation set PMID:14718172
- RIA1 (GTPase RIA1): null, heterozygous diploid, systematic mutation set PMID:14718172
- YDR124W (uncharacterized protein): null, heterozygous diploid, systematic mutation set PMID:14718172
- MBB1 (Mbb1p): null, heterozygous diploid, systematic mutation set PMID:14718172
- YLR140W: null, heterozygous diploid, systematic mutation set PMID:14718172
- VTA1 (Vta1p): null, heterozygous diploid, systematic mutation set PMID:14718172
- YGR039W (uncharacterized protein): null, heterozygous diploid, systematic mutation set PMID:14718172
- ISR1 (putative protein kinase ISR1): null, heterozygous diploid, systematic mutation set PMID:14718172
- SIP3 (Sip3p): null, heterozygous diploid, systematic mutation set PMID:14718172
- FOL2 (GTP cyclohydrolase I): null, heterozygous diploid, systematic mutation set PMID:14718172
- UCC1 (Ucc1p): null, heterozygous diploid, systematic mutation set PMID:14718172
- TFB2 (TFIIH/NER complex subunit TFB2): null, heterozygous diploid, systematic mutation set PMID:14718172
- YDR053W: null, heterozygous diploid, systematic mutation set PMID:14718172
- ACO1 (aconitate hydratase ACO1): null, heterozygous diploid, systematic mutation set PMID:14718172
- ERG8 (phosphomevalonate kinase): null, heterozygous diploid, systematic mutation set PMID:14718172
- YLH47 (Ylh47p): null, heterozygous diploid, systematic mutation set PMID:14718172
- ISU1 (iron-binding protein ISU1): null, heterozygous diploid, systematic mutation set PMID:14718172
- POP8 (ribonuclease P): null, heterozygous diploid, systematic mutation set PMID:14718172
- CDC21 (thymidylate synthase): null, heterozygous diploid, systematic mutation set PMID:14718172
- ELC1 (elongin C): null, heterozygous diploid, systematic mutation set PMID:14718172
- SEC22 (SNAP receptor SEC22): null, heterozygous diploid, systematic mutation set PMID:14718172
- GPC1 (glycerophosphocholine acyltransferase): null, heterozygous diploid, systematic mutation set PMID:14718172
- RSA3 (Rsa3p): null, heterozygous diploid, systematic mutation set PMID:14718172
- LIF1 (Lif1p): null, heterozygous diploid, systematic mutation set PMID:14718172
- PUS7 (pseudouridine synthase PUS7): null, heterozygous diploid, systematic mutation set PMID:14718172
- NFS1 (cysteine desulfurase): null, heterozygous diploid, systematic mutation set PMID:14718172
- GIS1 (histone demethylase GIS1): null, heterozygous diploid, systematic mutation set PMID:14718172
- TEL2 (Tel2p): null, heterozygous diploid, systematic mutation set PMID:14718172
- CWC15 (U2-type spliceosomal complex subunit CWC15): null, heterozygous diploid, systematic mutation set PMID:14718172

Phenotype: resistance to chemicals: decreased (sulfamethoxazole)
Parent terms: is a resistance to chemicals: decreased
